Compound: TCMDC-124354
Species: Homo sapiens
Database: DGIdb

Targets (4):
- NPC1 (NPC intracellular cholesterol transporter 1): DTC
- RAB9A (RAB9A, member RAS oncogene family): DTC
- SMAD3 (SMAD family member 3): DTC
- TAAR1 (trace amine associated receptor 1): DTC
